Organism: Gallus gallus
Source: Gene Ontology annotations
Aspect: biological process
Evidence codes: IEA electronic annotation

Genes annotated directly (1):
- APOLD1 (apolipoprotein L domain containing 1): involved in, IEA

GO term: autophagosome-dependent secretion
A process of exocytosis that uses the autophagy machinery to facilitate secretion of the cytosolic cargo such as leaderless cytosolic proteins which cannot enter the conventional secretory pathway operating via the endoplasmic reticulum and the Golgi apparatus.
Identifier: GO:0160192
Synonyms: autophagy-dependent secretion; secretory autophagy
Parent terms: is a exocytosis; is a establishment of organelle localization; is a autophagosome localization
